microRNA set: AK3P5
Species: Homo sapiens
Database: miEAA, NPInter mature

microRNAs (3):
- hsa-miR-149-3p
- hsa-miR-3064-3p
- hsa-miR-6504-3p
